Organism: Rattus norvegicus
Source: Gene Ontology annotations
Aspect: biological process
Evidence codes: IEA electronic annotation; ISO sequence orthology

Genes annotated directly (1):
- Sox17 (SRY-box transcription factor 17): involved in, IEA; ISO

GO term: cardiogenic plate morphogenesis
The process in which the anatomical structures of the cardiogenic plate are generated and organized. The cardiogenic plate is the first recognizable structure derived from the heart field.
Identifier: GO:0003142
Synonyms: cardiac crescent morphogenesis
Parent terms: is a anatomical structure morphogenesis; part of heart morphogenesis
